formamidase activity
Pseudomonas aeruginosa PAO1, Gene Ontology annotations

Catalysis of the reaction: formamide + H2O = formate + NH4.

Identifier: GO:0004328
Synonyms: formamide hydrolase activity
Parent terms: is a amidase activity
Aspect: molecular function
Evidence codes: IEA electronic annotation

Genes annotated directly (1):
- kynB (kynurenine formamidase KynB): enables, IEA
